Gene list: ullrich congenital muscular dystrophy
Species: Homo sapiens
Database: Harmonizome dataset DISEASES Text-mining Gene-Disease Association Evidence Scores
Description: OMIM mapping confirmed by DO. [SN]. (Human Disease Ontology, DOID_0050558)
Set type: disease
Association: gene-disease associations from automated text-mining of biomedical literature
Measurement: association by text-mining

Genes (29):
COL6A2, COL6A3, COL6A1, COL6A5, SMG1, SMG8, UPF1, PPIF, FKBP14, PLOD3, LAMA2, CAPN3, MIR133B, SELENON, CSPG4, MIR31, BNIP3, LMNA, FBXO32, BGN, HTRA1, DYSF, TGFBR1, SERPINH1, FBN1,
MYOG, DMD, BECN1, DAG1
